OMIM Gene-Disease Associations
Organism: Homo sapiens
Source: Harmonizome
Disease- or phenotype-causing gene mutations for heritable human diseases or phenotypes curated from biomedical publications

## myasthenia, congenital, with tubular aggregates 1
Genes: GFPT1

## {macular degeneration, age-related, 8}
Genes: ARMS2

## charcot-marie-tooth neuropathy, x-linked recessive, 3
Genes: CMTX3

## ?spondylocostal dysostosis 5, autosomal dominant
Genes: TBX6

## ?peripheral neuropathy, myopathy, hoarseness, and hearing loss
Genes: MYH14

## split-hand/foot malformation with long bone deficiency 1
Genes: SHFL1

## {myoclonic epilepsy, juvenile, susceptibility to, 1}
Genes: EFHC1

## gaucher disease, type ii
Genes: GBA1

## adenomas, multiple colorectal
Genes: MUTYH

## sweat chloride elevation without cf
Genes: CFTR

## {hypothalamic hamartomas, somatic}
Genes: GLI3

## anemia, sideroblastic, pyridoxine-refractory, autosomal recessive
Genes: SLC25A38

## ?hypertension, salt-resistant
Genes: NPR3

## {diabetes mellitus, insulin-dependent, 15}
Genes: IDDM15

## orofacial cleft-2
Genes: OFC2

## peroxisome biogenesis disorder 13a (zellweger)
Genes: PEX14

## {endometrial cancer, susceptibility to}
Genes: MLH3

## glycogen storage disease xi
Genes: LDHA

## {diabetes mellitus, type i, susceptibility to}
Genes: FOXP3

## urbach-wiethe disease
OMIM mapping confirmed by DO. [SN]. (Human Disease Ontology, DOID_14498)
Genes: ECM1

## deafness, autosomal recessive 83
Genes: DFNB83

## smith-mccort dysplasia 2
Genes: RAB33B

## febrile seizures, familial, 5
Genes: FEB5

## mental retardation, fra12a type
Genes: DIP2B

## arrhythmogenic right ventricular dysplasia 11
Genes: DSC2

## {panic disorder, susceptibility to}
Genes: COMT

## bare lymphocyte syndrome, type i, due to tap2 deficiency
Genes: TAP2

## deafness, autosomal recessive 39
Genes: HGF

## encephalopathy, progressive, with or without lipodystrophy
Genes: BSCL2

## lymphedema, hereditary, ia
Genes: FLT4

